PMC8140133-41467 2021 23327 MOESM7 ESM.xlsx-contr DDR-mut DDR-Gene Name DDR1
Homo sapiens, Enrichr library Rummagene kinases

Study: PMC8140133
Set type: gene sets mined from supplementary tables of open-access papers
Resource: https://rummagene.com/

Genes (1021):
AARSD1 ABCA8 ABCB1 ABCB7 ABHD12B ABHD17A ABLIM3 ACKR3 ACSL6 ACSM4 ACTA1 ACTC1 ACTG2 ACTN2 ACVRL1 ADAD2 ADAMTS13 ADAMTS5 ADCY6 ADGRB1 ADGRB3 ADGRE1 ADGRG1 ADGRG5 ADRA2A
ADRB1 AGBL2 AGMO AHRR AHSG AICDA AIFM3 AIM2 AKR1B10 AKR1B15 ALDH1L1 ALG10 ALG10B ALOX12B ALOX15B ALOX5 AMACR AMBP AMER2 AMH AMN AMZ1 ANGPT2 ANKMY1 ANKRD1
ANKRD31 ANKRD45 ANO2 ANO4 ANO9 ANP32B APOL1 APOL2 APOLD1 AQP11 AQP3 ARHGAP17 ARHGAP24 ARHGAP6 ARHGAP8 ARHGDIG ARL9 ARMC12 ARMC2 ARMCX2 ARPIN ARRDC4 ARSG ART3 ARX
ASCL1 ASCL2 ASIC1 ASS1 ATAD3A ATAD3B ATAD3C ATOH8 ATP10B ATP12A ATP1A4 B3GNT2 B3GNT3 B4GALNT1 BARX1 BARX2 BBS1 BBS9 BCL2 BDKRB2 BEST1 BMI1 BMP2 BMP4 BMP6
BRD4 BRICD5 BRWD3 BSND BTN1A1 C1QTNF1 C1QTNF12 C1QTNF2 C1QTNF4 C2CD4B C2CD4D C5AR1 CA7 CACNA1B CACNA1C CACNA1D CACNA1E CALD1 CALHM3 CALHM5 CALML4 CAMK2B CAPN13 CAPS2 CARD6
CARMIL3 CAT CATSPER4 CATSPERB CBR1 CC2D1B CCDC142 CCDC146 CCDC148 CCDC157 CCDC159 CCDC183 CCDC63 CCL25 CCN5 CCND1 CCND2 CCR10 CD101 CD160 CD38 CD3D CD3G CD4 CD7
CD8A CDC20B CDH11 CDH15 CDH26 CDK20 CDKL3 CDKN1A CDKN2A CDX4 CELF3 CER1 CES3 CETN2 CFAP119 CFAP221 CFAP53 CFAP57 CFAP58 CFAP65 CFAP70 CFAP95 CFTR CHADL CHKB
CHRD CHRNB4 CHST8 CKMT2 CLBA1 CLCF1 CLCNKA CLCNKB CLDN6 CNEP1R1 CNKSR2 CNMD CNTFR CNTN2 CNTNAP1 COL12A1 COL16A1 COL17A1 COL1A1 COL28A1 COL6A1 COL8A1 COMMD3-BMI1 CORO1A CORO6
COX7B CPNE4 CPNE5 CRABP1 CRACD CRB1 CREB3L3 CREG2 CRPPA CRYBB2 CRYZ CSDC2 CSF1 CSH1 CSH2 CSHL1 CSTA CTF1 CTNNA3 CTSF CUZD1 CXADR CXCL1 CXCL2 CXCL3
CYP19A1 CYP26A1 CYP27B1 CYP2E1 CYS1 DCHS2 DCLK3 DEFB118 DEGS2 DIO2 DLGAP2 DLX2 DMD DMRTB1 DNAI1 DNAI3 DNAI7 DNHD1 DOK3 DPYSL3 DRC10 DRC3 DSCAM DSCAML1 DSP
DUOX1 DYDC1 DYRK3 EBF1 EBF2 EBI3 EBP EBPL ECHDC3 EDIL3 EDN1 EDN3 EDNRB EFCAB7 EFR3B EGR1 EGR2 EID3 EIF2AK4 ELAPOR1 ELAVL2 ELMOD1 EME2 EMX1 ENPEP
EOLA1 EOLA2 EPHX4 EPN3 EPSTI1 ERG ERICH6 ERMAP ERN2 ESAM ESR2 ETNPPL ETV2 EVA1A EYA1 F11 F13A1 FAM13C FAM162A FAM167B FAM184B FAM209A FAM209B FAM229A FAM3B
FAM47E FAM47E-STBD1 FAM53A FAM81A FAT3 FBXL2 FCER1G FCRL3 FCRL5 FGD2 FGF17 FGF9 FHAD1 FHIP2B FIGNL2 FLT1 FMN2 FMR1 FOXI2 FPGT-TNNI3K FREM1 FRMD3 FSIP1 FURIN FZD7
G0S2 GABRA3 GAL GAP43 GARIN2 GATA4 GCNT4 GDF7 GDPD3 GFAP GFRA1 GGACT GGN GH1 GH2 GHRHR GIPR GJA3 GJB5 GK5 GLIPR1 GLIPR1L1 GLIPR1L2 GLIS1 GLUD1
GLUD2 GMFG GNAS GNG8 GNGT2 GPM6B GPN3 GPR146 GPR155 GPR158 GPR176 GPR39 GPX2 GRAMD4 GREB1L GRIN2B GSG1L GSTO1 GTF2H2 GTF2H2C GTF2H2C_2 GTPBP2 H2BC5 HAS1 HBE1
HCFC2 HCK HCN2 HCN3 HDHD5 HEBP2 HEPH HES5 HHAT HHEX HHIP HIVEP3 HJV HMGN5 HOXB1 HPD HS3ST1 HS3ST3B1 HS3ST4 HS3ST5 HS3ST6 HSBP1L1 HSF2BP HSH2D HSPA5
HSPB8 HTATSF1 HUS1B HUWE1 HYAL3 HYDIN ICAM4 ICAM5 ID1 ID2 ID3 IDO1 IDUA IFI30 IFI35 IFI44L IFIH1 IFITM10 IFITM2 IFITM3 IGF2 IGFBP5 IGIP IGSF11 IGSF5
IL12RB2 IL17D IL17RB IL18BP IL1A INCA1 INHA INHBA INSL3 IQCC IQGAP2 IQSEC2 IQSEC3 IRF4 IRF5 IRF9 IRS4 ISCU ISL1 ISLR ISLR2 ITGAX ITGB5 ITM2B JAKMIP1
JAKMIP3 JHY JPH2 JPH4 KAT7 KCNA1 KCNA5 KCNAB1 KCNAB3 KCNE1 KCNH5 KCNJ10 KCNJ6 KCNRG KCTD16 KDR KEL KIAA0319 KIF4A KIF4B KLF2 KLK4 KLK5 KNG1 LAMP5
LAS1L LASP1 LBP LCA5L LCP1 LDB3 LDHA LDLRAD2 LDOC1 LEAP2 LEFTY1 LEFTY2 LGALS1 LGR6 LHCGR LHX9 LINGO3 LIPG LITAF LKAAEAR1 LMNB1 LMNTD2 LMO1 LOX LOXL4
LPO LRFN2 LRGUK LRIG3 LRP2BP LRRC10B LRRC17 LRRC32 LRRC3B LRRC55 LRRC61 LRRC73 LRRC74B LRRK1 LRRN3 LRRN4 LRRTM2 LSMEM1 LURAP1L LYG2 LYL1 LYNX1 LYNX1-SLURP2 MAGEA10 MAGEA11
MAGEA3 MAGEA4 MAGEA6 MAGEA8 MAGEA9 MAGEA9B MAGED2 MAMDC4 MAMLD1 MAP7 MARCHF1 MARCHF10 MARCHF4 MATCAP2 MBNL2 MCHR1 MCOLN1 MCTS2 MDGA1 MDH1B MDN1 MEGF9 MEIS2 MESP2 MFAP5
MFNG MGMT MINDY4 MKI67 MORN1 MORN3 MOV10L1 MOXD1 MRO MRPL39 MSC MSN MSRB3 MSS51 MSX2 MT1X MT2A MTTP MUC1 MUC16 MYL10 MYPN MYRIP NALCN NAXD
NCMAP NCR1 NDUFA1 NEK11 NEUROD2 NFAM1 NGB NHLRC1 NHSL2 NIBAN3 NID2 NIPAL2 NKX2-5 NKX6-2 NLGN4X NLGN4Y NLRC5 NLRP2 NLRP7 NODAL NOS2 NOX4 NPNT NPPC NR1I2
NR4A2 NR6A1 NRCAM NRG2 NRN1 NSDHL NSG1 NTS NUTM1 NXPH4 OAZ1 ODAD1 ODAD2 OLFML3 OLIG2 OPCML OPRL1 OPRM1 OSBPL10 OTUD6A OTX1 OVGP1 P2RX2 P2RX7 P2RY2
P3H2 PADI1 PAG1 PBLD PCDHA1 PCDHA11 PCDHA13 PCDHA9 PCDHB10 PCDHB9 PCDHGB7 PCLAF PCSK2 PCSK6 PCSK9 PDE10A PDE1B PDE1C PDE4D PDE6D PDE7B PDE8B PDGFA PDHA2 PDZD4
PEX5L PGAM2 PGRMC1 PHETA2 PHEX PI15 PIK3CG PITX2 PKIB PKP1 PLA2G4D PLAC8L1 PLCE1 PLCXD3 PLEKHA7 PLK5 PLPPR4 PLPPR5 PLSCR4 PLXNA2 PMEPA1 PMFBP1 PNLIP PNMA2 PNMA3
PNPO PODNL1 POLN POLR3G POPDC1 PPFIA2 PPFIA4 PPIL6 PPP1R14C PPP1R17 PPP1R36 PPP1R3B PPP3CA PRDM16 PRELID3A PRELP PRKCE PRKD1 PRKG2 PRLR PRM1 PRMT8 PRPH PRR29 PRRT4
PRSS27 PRSS35 PSD4 PSTPIP1 PTCH2 PTGER3 PTGES3L-AARSD1 PTGFR PTGS2 PTH2 PTMA PTPRH PTPRN2 PTPRO PTX3 PURA PXDC1 PYGO1 PYROXD1 RAB38 RAD51AP2 RAF1 RAMP3 RASAL1 RASGEF1B
RASSF6 RBFOX1 RBM3 RBPMS2 REEP1 REST RFLNB RFTN2 RGS2 RGS4 RGS7 RGS7BP RHBDL1 RHOB RIN1 RLN1 RLN2 RNASE9 RNASEK RNF112 RNF128 RNF146 RNF187 RNF215 RNF227
RNFT1 ROM1 RPL17 RPL23A RPRM RPS6KA6 RRAGD RUBCNL RUNX1 RUSC2 RYBP S100A2 S100A6 SAMD11 SAMD15 SBSPON SCARA5 SCARF1 SCHIP1 SCN1A SCN3B SCUBE3 SDC4 SDCCAG8 SDR42E2
SDS SEC14L2 SEC31B SECTM1 SELENOI SELL SEMA3C SEMA3E SEPHS1 SERHL SERHL2 SERPINB9 SERPINE2 SERPINH1 SERTM1 SERTM2 SFTPD SGCD SH3BGRL SH3RF3 SH3TC2 SHBG SHE SHISA5 SLA
SLC12A1 SLC15A2 SLC16A3 SLC19A2 SLC1A2 SLC22A15 SLC28A2 SLC35G2 SLC44A3 SLC44A5 SLC46A3 SLC4A4 SLC51A SLC5A11 SLC5A12 SLC6A11 SLC6A20 SLC7A14 SLC7A5 SLC9A9 SLC9B1 SLITRK1 SLITRK4 SMC4 SMG8
SMOC1 SMPD3 SMPDL3A SMPX SNAI2 SNORC SORCS1 SORCS3 SOX17 SOX21 SOX3 SP140 SP140L SP5 SPACA9 SPATA16 SPATA6L SPEF2 SPNS1 SPP1 SRD5A3 SRRM2 SSTR5 ST8SIA1 STARD8
STC1 STK31 STMN2 STOM SURF6 SUSD2 SVEP1 SVOPL SYCE2 SYCP2 SYNDIG1L SYNGR4 SYT1 SYT10 SYTL5 TAFA2 TAGLN TAGLN2 TAPBPL TAS2R14 TAS2R19 TAS2R20 TAS2R30 TAS2R31 TAS2R33
TAS2R36 TAS2R43 TAS2R45 TAS2R46 TAS2R50 TBC1D23 TBCCD1 TBX1 TBXAS1 TDRD5 TENM2 TET1 TGM2 TGM4 THEM6 THOC2 THY1 TIMP4 TIPE3 TIRAP TM7SF3 TMC1 TMC8 TMEFF2 TMEM106A
TMEM114 TMEM117 TMEM132B TMEM132C TMEM171 TMEM175 TMEM176B TMEM215 TMEM217 TMEM217B TMEM229A TMEM233 TMEM255B TMEM266 TMEM40 TMEM47 TMEM61 TMEM79 TMEM86B TMIE TMOD1 TMPRSS15 TNFSF10 TNIP3 TNN
TNNI1 TNNI3K TNRC18 TP53I11 TPPP TRADD TRAF1 TRAM1L1 TRDN TREX1 TRH TRIM3 TRIM54 TRIM71 TRPM1 TSLP TSPAN11 TSPEAR TTC13 TTC21A TTC22 TTC9B TUBA3C TUBA3D TUBB2A
TUBB2B TUBB4B TVP23B TVP23C TVP23C-CDRT4 TYMP TYW3 U2AF1L4 UBXN10 UCKL1 UCMA UFSP1 ULBP1 ULBP2 ULBP3 UNC5B UNC80 UNCX USH2A USP18 USP41P USP44 UTF1 VIM VMA21
VMAC VPREB3 VSTM2A VSTM2B VSTM2L VSTM4 VXN WASHC2A WASHC2C WDR31 WFDC1 WFIKKN1 WLS WNK4 WNT2B WNT3A XAB2 XKR4 YAF2 ZC2HC1C ZCCHC12 ZCCHC18 ZDHHC1 ZDHHC22 ZKSCAN7
ZMAT4 ZNF121 ZNF160 ZNF169 ZNF18 ZNF235 ZNF347 ZNF365 ZNF366 ZNF385B ZNF395 ZNF469 ZNF503 ZNF607 ZNF653 ZNF665 ZNF852 ZSCAN20 ZSWIM5 ZXDA ZXDB
